GRACILE syndrome
Mus musculus, Rat Genome Database disease ontology annotations

A mitochondrial disorder characterized by fetal growth restriction, aminoaciduria, cholestasis, iron overload, lactocidosis, and early death that has material basis in homozygous or compound heterozygous mutation in the BCS1L gene on chromosome 2q35.

Identifier: DOID:0111455
Synonyms: Fellman disease; Fellman syndrome; Finnish lactic acidosis with hepatic hemosiderosis; Finnish Lethal Neonatal Metabolic Syndrome; FLNMS; growth delay-aminoaciduria-cholestasis-iron overload-lactic acidosis-early death syndrome
Parent terms: is a autosomal recessive disease; is a hemosiderosis; is a cholestasis; is a syndrome; is a lactic acidosis; is a mitochondrial metabolism disease; is a Renal Aminoacidurias; is a Fetal Growth Retardation
Evidence codes: IAGP association of genotype and phenotype; ISO sequence orthology

Genes annotated directly (2):
- mt-Ts1 (tRNA serine 1, mitochondrial): ISO from ClinVar PMID:25741868
- Bcs1l (BCS1 homolog, ubiquinol-cytochrome c reductase complex chaperone): IAGP from MouseDO; ISO from CTD; ISO from OMIM; 1 more
